# GAAAGUG

Organism: Arabidopsis thaliana
Source: miEAA, miRBase Seed family mature

microRNAs (1):
ath-miR161.1
